microRNA set: telomere maintenance via base-excision repair (GO:0097698)
Species: Homo sapiens
Database: miEAA, GO Annotations indirect mature

microRNAs (53):
hsa-miR-4678 hsa-miR-1245a hsa-miR-6840-3p hsa-miR-3609 hsa-miR-6848-5p hsa-miR-6834-5p hsa-miR-185-5p hsa-miR-17-5p hsa-miR-1293 hsa-miR-100-5p hsa-miR-608 hsa-miR-3681-3p hsa-miR-6738-5p hsa-miR-3155b hsa-miR-6824-5p hsa-miR-8079 hsa-miR-4278 hsa-miR-6805-5p hsa-miR-6890-3p hsa-miR-6782-5p hsa-miR-597-5p hsa-miR-27a-3p hsa-miR-935 hsa-miR-1197 hsa-miR-3973
hsa-miR-99a-5p hsa-miR-4483 hsa-miR-548ah-5p hsa-miR-4651 hsa-miR-6764-5p hsa-miR-1226-5p hsa-miR-6734-5p hsa-miR-4726-3p hsa-miR-3155a hsa-miR-423-5p hsa-miR-331-5p hsa-miR-27b-3p hsa-miR-6789-5p hsa-miR-27a-5p hsa-miR-8062 hsa-miR-520h hsa-miR-6846-5p hsa-miR-1915-3p hsa-miR-7977 hsa-miR-1914-3p hsa-miR-5194 hsa-miR-3184-5p hsa-miR-128-3p hsa-miR-484 hsa-miR-2909
hsa-miR-520g-3p hsa-miR-216a-3p hsa-miR-135a-3p
